microRNA set: DNA biosynthetic process
Species: Homo sapiens
Database: miEAA, miRPathDB GO Biological process mature

microRNAs (25):
- hsa-miR-124-3p
- hsa-miR-125b-1-3p
- hsa-miR-1296-5p
- hsa-miR-130a-3p
- hsa-miR-134-5p
- hsa-miR-135a-5p
- hsa-miR-138-5p
- hsa-miR-186-5p
- hsa-miR-18a-5p
- hsa-miR-193b-3p
- hsa-miR-196b-3p
- hsa-miR-199a-3p
- hsa-miR-222-3p
- hsa-miR-29a-3p
- hsa-miR-30c-5p
- hsa-miR-3118
- hsa-miR-34a-3p
- hsa-miR-451a
- hsa-miR-5003-5p
- hsa-miR-512-5p
- hsa-miR-572
- hsa-miR-615-3p
- hsa-miR-92a-3p
- hsa-miR-93-5p
- hsa-miR-96-5p
